# autosomal dominant intellectual developmental disorder 29

Organism: Danio rerio
Source: Alliance of Genome Resources disease annotations
Evidence codes: IEA electronic annotation

An autosomal dominant intellectual developmental disorder that has material basis in an autosomal dominant mutation of the SETBP1 gene on chromosome 18q12.3.

Associated genes (1):
- setbp1 (SET binding protein 1): implicated via orthology, IEA based on SETBP1 (Hsa)

Identifier: DOID:0070059
Synonyms: autosomal dominant mental retardation 29; autosomal dominant non-syndromic intellectual disability 29; intellectual disability, autosomal dominant 29; MRD29
Parent terms: is a autosomal dominant intellectual developmental disorder
